diabetic ketoacidosis
Rattus norvegicus, Alliance of Genome Resources disease annotations

A metabolic acidosis that is characterized by the shift of acid-base status of the body toward the acid side accompanied by the accumulation of ketone bodies in body tissues and fluids, resulting from uncontrolled diabetes mellitus.

Identifier: DOID:1837
Synonyms: diabetic acidosis; diabetic ketoacidoses; diabetic ketoses; diabetic ketosis; ketosis-prone diabetes mellitus; KPD
Parent terms: is a metabolic acidosis; is a Diabetes Complications; is a Ketosis
Evidence codes: IEA electronic annotation

Associated genes (3):
- Serpina7 (serpin family A member 7): marker via orthology, IEA based on SERPINA7 (Hsa)
- Aqp2 (aquaporin 2): marker via orthology, IEA based on AQP2 (Hsa)
- Pax4 (paired box 4): implicated via orthology, IEA based on PAX4 (Hsa)
